Organism: Homo sapiens
Source: DisGeNET, all sources
Class: Disease or Syndrome

Score 0.3 or more (1):
IL1RN

Score 0.1 to 0.3 (34):
- TNFRSF1A (TNF receptor superfamily member 1A)
- MEFV (MEFV innate immunity regulator, pyrin)
- NLRP12 (NLR family pyrin domain containing 12)
- NTRK1 (neurotrophic receptor tyrosine kinase 1)
- LPIN2 (lipin 2)
- NLRP3 (NLR family pyrin domain containing 3)
- XIAP (X-linked inhibitor of apoptosis)
- CYP11B2 (cytochrome P450 family 11 subfamily B member 2)
- CYP21A2 (cytochrome P450 family 21 subfamily A member 2)
- GALC (galactosylceramidase)
- GCH1 (GTP cyclohydrolase 1)
- IL2RG (interleukin 2 receptor subunit gamma)
- LIFR (LIF receptor subunit alpha)
- MVK (mevalonate kinase)
- PEX6 (peroxisomal biogenesis factor 6)
- PMP22 (peripheral myelin protein 22)
- PSMB4 (proteasome 20S subunit beta 4)
- PSMB8 (proteasome 20S subunit beta 8)
- PSMB9 (proteasome 20S subunit beta 9)
- PTS (6-pyruvoyltetrahydropterin synthase)
- QDPR (quinoid dihydropteridine reductase)
- SLC12A3 (solute carrier family 12 member 3)
- STIM1 (stromal interaction molecule 1)
- STXBP2 (syntaxin binding protein 2)
- ELP1 (elongator acetyltransferase complex subunit 1)
- CRLF1 (cytokine receptor like factor 1)
- BCAP31 (B cell receptor associated protein 31)
- SH3KBP1 (SH3 domain containing kinase binding protein 1)
- SLC29A3 (solute carrier family 29 member 3)
- NOD2 (nucleotide binding oligomerization domain containing 2)
- ORAI1 (ORAI calcium release-activated calcium modulator 1)
- ZFHX2 (zinc finger homeobox 2)
- RNF168 (ring finger protein 168)
- IBA57 (iron-sulfur cluster assembly factor IBA57)

Score below 0.1, mostly text-mined (13):
- CFH (complement factor H)
- TNF (tumor necrosis factor)
- CRP (C-reactive protein)
- ELANE (elastase, neutrophil expressed)
- HSPD1 (heat shock protein family D (Hsp60) member 1)
- CXCL8 (C-X-C motif chemokine ligand 8)
- TRBV20OR9-2 (T cell receptor beta variable 20/OR9-2 (non-functional))
- POLD3 (DNA polymerase delta 3, accessory subunit)
- NT5C2 (5'-nucleotidase, cytosolic II)
- ADA2 (adenosine deaminase 2)
- CPVL (carboxypeptidase vitellogenic like)
- NLRC4 (NLR family CARD domain containing 4)
- VHLL (VHL like)

Disease: Relapsing Fever
UMLS: C0035021
